Organism: Homo sapiens
Source: ChEA3 tissue library, breast
Content: genes co-expressed with the factor in samples of this tissue

Co-expressed genes (300):
FGFR3 AC104532.2 MMRN2 SIM2 TACC3 ZSCAN5B CNNM1 NR2F1 LRRC10B GABRA3 NXPH4 NAT14 APMAP RAB15 WNT7B SOX2 SLC29A3 FOXO6 G6PD SNCG CENPB CYB561 BRD3 FBP1 UNC93B5
SMIM1 PRKCD FASN RNF208 SPATA2 TSPAN15 PEDS1-UBE2V1 TINCR RXRA MDK EMID1 PRRT3 SLC2A10 LDLRAP1 NHERF2 FAM174B EEIG1 CAB39L SORCS1 IL17REL SCN1B UBL4A FAM110A ZNF467 PLXND1
PWWP2B SLC37A1 MROH6 RAB20 CXXC5 SLC24A3 MAZ MIR1199 RPL7P33 TMEM185A ADORA2A ABHD12 LDB3 ZNF296 CASTOR1 ZDHHC12 SLC25A1 KAZALD1 P2RY6 CDH24 IGDCC3 HES6 UCK1 CLDN9 UCP2
DCAF7 CLDN4 GPT2 ABCC5 TMEM129 ARRB1 AC009133.22 NRK SUSD2 IGFBPL1 CAPN9 ZER1 FOXA1 AKT1 CTD-2550O8.5 ABCB6 SEMA4C DOLPP1 TP53INP2 SOX13 DEDD KCNJ12 PEDS1 IGF2 FAM222A
ST3GAL4 HK1 ATP6AP1 CALM1 SLC5A6 ASIC1 SLC9A1 CERS1 CACNG4 PPFIA3 MBOAT7 VAPB MMP15 SLC44A4 PNKD FZD4 CBX2 BIK PPP1R3D DYNC2I2 MIMS3P ALDOA YWHAEP5 PIAS4 ARHGEF16
ARHGAP6 NADK GRTP1 SMIM29 OTOR ENDOU PPP1R37 ERMP1 EIF4EBP2 MYCN EFNA3 TAF4 HOXC10 DYNLRB1 RP11-544M22.13 GNAZ HCRTR2 ARMC7 SLC48A1 THEM6 PAPSS2 HSD17B3 TMEM127 CTBP1 ADRA2C
TTC9 SETP4 DIPK1B SAPCD2 ABCA2 LSM14B MAML3 CNNM3 ZNF512B SMIM5 SERF2 MIGA2 ZNF444 ZBTB42 QPRT ZBTB46 BAHD1 CTDSP1 CCDC88C CTSA P2RX2 DHRS13 MKNK2 EIF2AK1 MKRN4P
ATP8B1 ABHD16A HOXC13 MMEL1 PGRMC1 PRSS8 MACROD1 AJM1 PPP1R26 AP2M1 INHBB SIGLEC6 SPNS2 MED12L EPN1 LOC440461 PLEKHG6 ACOT8 ANKRD52 ABHD4 MAN2A2 ZNF385A BANK1 SLC6A6 TCEA2
RAB1B CRIP2 TCF15 GPR137 NECTIN2 ULK1 TMEM150A POR ALAD THAP11 DOP1B STRN4 PLPPR2 CYSRT1 UPK3B MEPCE TJP3 NCKIPSD MFSD2A VN1R110P ELOVL7 ZNF628 DLX3 LLFOS-48D6.2 EPS15L1
GNAS SNN SENP3-EIF4A1 KRT19 GRIN1 NKX2-2 PPM1L GDI1 PDE6G ST8SIA6 IMPDH1 ATP9A UPK1A RBBP8NL PRUNE1 HEXIM2 TMEM205 METRNL SLC26A11 CGN ZMIZ1 MVB12B SHISA5 BCAP31 DVL3
GTF3C2 RNF114 KIF1A MAP3K3 STON1-GTF2A1L SECISBP2 C2orf68 CHST1 ZNF704 SLC9A2 SOX12 MFAP3L RALB HSFX1 ZBTB34 ATP2A3 ARF3 WBP2 TMEM184B ESPL1 MAP4K2 TMSB15A TIGD3 PIP5K1B CTTNBP2
C17orf58 PRPF6 LAT PAK4 PRRC2B EGF RHOBTB1 NRGN PLA2G4F GABRD ST7 SH3GLB2 GP6 CDC25B KRT8P3 SELP ADRM1 CNNM4 SUCNR1 LAMTOR1 TMEM70 STAU1 USP20 CRACD B3GALT4

Transcription factor: GATA2 (GATA binding protein 2)
